Organism: Homo sapiens
Source: Enrichr library Rummagene kinases
Set type: gene sets mined from supplementary tables of open-access papers
Resource: https://rummagene.com/

Genes (52):
- PRSS2 (serine protease 2)
- PRSS1 (serine protease 1)
- ROS1 (ROS proto-oncogene 1, receptor tyrosine kinase)
- PTEN (phosphatase and tensin homolog)
- RPTOR (regulatory associated protein of MTOR complex 1)
- SEPTIN9 (septin 9)
- PTPN13 (protein tyrosine phosphatase non-receptor type 13)
- RARA (retinoic acid receptor alpha)
- RAD51D (RAD51 paralog D)
- SMARCB1 (SWI/SNF related BAF chromatin remodeling complex subunit B1)
- SETBP1 (SET binding protein 1)
- PRSS3P2 (PRSS3 pseudogene 2)
- RB1 (RB transcriptional corepressor 1)
- PTPRD (protein tyrosine phosphatase receptor type D)
- RECQL4 (RecQ like helicase 4)
- SBDS (SBDS ribosome maturation factor)
- PTK2 (protein tyrosine kinase 2)
- RASGEF1A (RasGEF domain family member 1A)
- RICTOR (RPTOR independent companion of MTOR complex 2)
- PRKDC (protein kinase, DNA-activated, catalytic subunit)
- SMAD4 (SMAD family member 4)
- RAD51B (RAD51 paralog B)
- PRKAR1A (protein kinase cAMP-dependent type I regulatory subunit alpha)
- SDHB (succinate dehydrogenase complex iron sulfur subunit B)
- SLC7A8 (solute carrier family 7 member 8)
- RAD54L (RAD54 like)
- SDHD (succinate dehydrogenase complex subunit D)
- SMO (smoothened, frizzled class receptor)
- SDC4 (syndecan 4)
- RET (ret proto-oncogene)
- RAD50 (RAD50 double strand break repair protein)
- SLC34A2 (solute carrier family 34 member 2)
- RARG (retinoic acid receptor gamma)
- SMARCA4 (SWI/SNF related BAF chromatin remodeling complex subunit ATPase 4)
- PTCH1 (patched 1)
- RUNX1T1 (RUNX1 partner transcriptional co-repressor 1)
- SLC3A2 (solute carrier family 3 member 2)
- PRSS3 (serine protease 3)
- RAF1 (Raf-1 proto-oncogene, serine/threonine kinase)
- SOS1 (SOS Ras/Rac guanine nucleotide exchange factor 1)
- RUNX1 (RUNX family transcription factor 1)
- SMAD2 (SMAD family member 2)
- PTPN11 (protein tyrosine phosphatase non-receptor type 11)
- RAD51C (RAD51 paralog C)
- SDHC (succinate dehydrogenase complex subunit C)
- SGK1 (serum/glucocorticoid regulated kinase 1)
- RAC3 (Rac family small GTPase 3)
- RHOA (ras homolog family member A)
- RELN (reelin)
- RRM1 (ribonucleotide reductase catalytic subunit M1)
- SOX1 (SRY-box transcription factor 1)
- RAD51 (RAD51 recombinase)

Gene list: PMC8236808-Table 1.docx-0-PRKACA PRKACA
Study: PMC8236808
